Organism: Homo sapiens
Source: Human Phenotype Ontology gene annotations

Genes with this phenotype in their diseases (1):
- CFH (complement factor H): complement factor H deficiency (OMIM:609814)

Phenotype: Depletion of components of the alternative complement pathway
An abnormal reduction in the components of the alternative complement pathway, such as the C3 protein or its cleavage products.
Identifier: HP:0005389
Parent terms: is a Abnormality of the alternative complement pathway
